3-phosphoshikimate 1-carboxyvinyltransferase activity
Escherichia coli K-12, Gene Ontology annotations

Catalysis of the reaction: 3-phosphoshikimate + phosphoenolpyruvate = 5-O-(1-carboxyvinyl)-3-phosphoshikimate + phosphate.

Identifier: GO:0003866
Parent terms: is a transferase activity, transferring alkyl or aryl (other than methyl) groups
Aspect: molecular function
Evidence codes: EXP inferred from experiment; IBA biological aspect of ancestor; IDA direct assay; IEA electronic annotation

Genes annotated directly (1):
- aroA (3-phosphoshikimate 1-carboxyvinyltransferase): enables, EXP PMID:12430021; EXP PMID:13129913; EXP PMID:16225867; EXP PMID:17855366; 6 more
